# Neurodevelopmental Disorder with Speech Impairment and with or without Seizures

Organism: Rattus norvegicus
Source: Rat Genome Database disease ontology annotations
Evidence codes: ISO sequence orthology

A phenotypically heterogeneous neurologic disorder whose severity appears to depend on the functional effect of the CACNA1I mutation.

Genes annotated directly (1):
- Cacna1i (calcium voltage-gated channel subunit alpha1 I): ISO from OMIM; ISO from ClinVar PMID:25741868

Identifier: DOID:9001736
Synonyms: CACNA1I-RELATED CONDITION; NEDSIS
Parent terms: is a Neurodevelopmental Disorders; is a Language Development Disorders
